Organism: Mus musculus
Source: ChIP-Atlas target genes
Method: ChIP-seq peaks within 1 kb of the transcription start site, averaged over public experiments; at most 1,000 genes are listed

Genes ranked by mean peak score (53):
- Rps29 (ribosomal protein S29)
- Vmn2r4 (vomeronasal 2, receptor 4)
- Asmt (acetylserotonin O-methyltransferase)
- Oasl1 (2'-5' oligoadenylate synthetase-like 1)
- Naaa (N-acylethanolamine acid amidase)
- Npm2 (nucleophosmin/nucleoplasmin 2)
- Crebzf (CREB/ATF bZIP transcription factor)
- Snx1 (sorting nexin 1)
- Ciao2a (cytosolic iron-sulfur assembly component 2A)
- Mtmr7 (myotubularin related protein 7)
- Sgo1 (shugoshin 1)
- Pdzph1 (PDZ and pleckstrin homology domains 1)
- Kif1a (kinesin family member 1A)
- Tmem267 (transmembrane protein 267)
- Tmem229a (transmembrane protein 229A)
- Myf6 (myogenic factor 6)
- Gsta13 (glutathione S-transferase alpha 13)
- Clcn4 (chloride channel, voltage-sensitive 4)
- Mtrnr2l7 (mt-Rnr2 like 7)
- Pdcd11 (programmed cell death 11)
- Spop (speckle-type BTB/POZ protein)
- Dffb (DNA fragmentation factor, beta subunit)
- Sspn (sarcospan)
- Scn8a (sodium channel, voltage-gated, type VIII, alpha)
- Mrgpra2b (MAS-related GPR, member A2B)
- Polr3gl (polymerase (RNA) III (DNA directed) polypeptide G like)
- Gsta1 (glutathione S-transferase, alpha 1 (Ya))
- Cyp2b9 (cytochrome P450, family 2, subfamily b, polypeptide 9)
- Paip1 (polyadenylate binding protein-interacting protein 1)
- Plekhg1 (pleckstrin homology and RhoGEF domain containing G1)
- Sec31a (SEC31 homolog A, COPII coat complex component)
- Slc5a4b (solute carrier family 5 (neutral amino acid transporters, system A), member 4b)
- Gm10267 (predicted gene 10267)
- Bcl2l10 (Bcl2-like 10)
- Nt5c3b (5'-nucleotidase, cytosolic IIIB)
- Klhl10 (kelch-like 10)
- Dlgap3 (DLG associated protein 3)
- Samd9l (sterile alpha motif domain containing 9-like)
- Phf24 (PHD finger protein 24)
- Ltk (leukocyte tyrosine kinase)
- Grin2b (glutamate receptor, ionotropic, NMDA2B (epsilon 2))
- Rab27a (RAB27A, member RAS oncogene family)
- Adamts12 (ADAM metallopeptidase with thrombospondin type 1 motif 12)
- Fcer2a (Fc receptor, IgE, low affinity II, alpha polypeptide)
- Ddi2 (DNA-damage inducible protein 2)
- Tas2r134 (taste receptor, type 2, member 134)
- Slc22a1 (solute carrier family 22 (organic cation transporter), member 1)
- Myh14 (myosin, heavy polypeptide 14)
- Mpp7 (membrane protein, palmitoylated 7 (MAGUK p55 subfamily member 7))
- Itprid1 (ITPR interacting domain containing 1)
- Mrgpra2a (MAS-related GPR, member A2A)
- Slc22a8 (solute carrier family 22 (organic anion transporter), member 8)
- Duxbl1 (double homeobox B-like 1)

Factor: Nbn (nibrin)
